# Turner syndrome

Organism: Homo sapiens
Source: DISEASES (Jensen lab), knowledge channel; confidence from 1 to 5

A gonadal dysgenesis that is characterized by short stature and early loss of ovarian function resulting from ovarian hypofunction or premature ovarian failure and has material basis in one missing or structurally altered X chromosome.

Genes annotated directly (1):
- SHOX (SHOX homeobox): confidence 5, MedlinePlus

Identifier: DOID:3491
Synonyms: Bonnevie Ullrich syndrome; Gonadal Dysgenesis, 45,X; gonadal dysgenesis - Turner; karyotype 45, X; Monosomy X; monosomy X syndrome
Parent terms: is a gonadal dysgenesis; is a congenital heart disease; is a syndrome; is a Sex Chromosome Disorders of Sex Development
